# positive regulation of mitophagy

Organism: Homo sapiens
Source: Harmonizome dataset GO Biological Process Annotations 2025
Set type: biological process
Association: gene-biological process associations from curated gene annotations
Measurement: association by literature curation

Genes (20):
- HOOK2 (hook microtubule tethering protein 2)
- CERS1 (ceramide synthase 1)
- SLC25A5 (solute carrier family 25 member 5)
- IRGM (immunity related GTPase M)
- NOD2 (nucleotide binding oligomerization domain containing 2)
- VDAC1 (voltage dependent anion channel 1)
- SLC25A4 (solute carrier family 25 member 4)
- EIF2AK1 (eukaryotic translation initiation factor 2 alpha kinase 1)
- VPS13D (vacuolar protein sorting 13 homolog D)
- FBXO7 (F-box protein 7)
- SLC6A4 (solute carrier family 6 member 4)
- HUWE1 (HECT, UBA and WWE domain containing E3 ubiquitin protein ligase 1)
- UBE2A (ubiquitin conjugating enzyme E2 A)
- DELE1 (DAP3 binding cell death enhancer 1)
- STUB1 (STIP1 homology and U-box containing protein 1)
- PINK1 (PTEN induced kinase 1)
- PRKN (parkin RBR E3 ubiquitin protein ligase)
- ATP5IF1 (ATP synthase inhibitory factor subunit 1)
- AMBRA1 (autophagy and beclin 1 regulator 1)
- TOMM7 (translocase of outer mitochondrial membrane 7)

Link: http://amigo.geneontology.org/amigo/term/GO:1901526
